Set: esophageal cancer
Species: Homo sapiens
Database: Harmonizome dataset DISEASES Text-mining Gene-Disease Association Evidence Scores
Description: A gastrointestinal system cancer that is located_in the esophagus. (Human Disease Ontology, DOID_5041)
Set type: disease
Association: gene-disease associations from automated text-mining of biomedical literature
Measurement: association by text-mining

Genes (720):
TP53, ALDH2, ADH1B, SMUG1, CCND1, NAA10, ECRG4, PTGS2, ATP12A, ATP4A, ADH4, PLCE1, EGFR, CYP2E1, ERBB2, CDKN2A, CDH1, PDPN, FHIT, FGF4, ZNF135, GSTP1, GSTM1, SPINK13, CYP1A1,
PCNA, KLK7, MIR21, ALB, VEGFC, BAX, NPY1R, GSTT4, GSTT1, ERCC1, BIRC5, SPINK7, B4GALT5, SCN10A, HRAS, EMILIN3, MMP2, CD6, AKT1, TMPRSS11B, DELEC1, ERCC2, CASP3, SPRR3, XRCC1,
KRT4, MTHFR, CYP2A6, SLC44A3, CDX2, TESMIN, CXCR4, MIR145, MIR203A, GRB7, ANXA1, BABAM2, UBE2O, IL6, FZD7, TYMS, HPD, CRP, PPFIA1, METTL21A, EPHX1, HPSE, SART3, NAA35, DPYD,
CTNNB1, VEGFA, STK31, CDK4, DZIP1L, GSTA1, TEF, GAST, CDKN1A, GSTA4, TTR, RHBDF2, GSTA3, GSTA2, NAIF1, TYMP, TMPRSS11A, TERT, GPS1, ANKRD11, MAN2C1, CCNB1, GPS2, NBL1, TNRC6C,
NXN, WFDC5, SAMM50, MTA1, FSCN1, MMP8, PLK1, MUC1, SLC52A3, KRT16, ZNF207, CTAG2, THSD1, HPGDS, RPL15, CD44, RNGTT, MMP9, MMP7, TGM3, DCTPP1, PPL, PIK3CA, GPX7, DNAH17,
MDM2, PDPR, CD34, HID1, HIF1A, ZRANB3, HOXC6, SRY, SLC46A2, MIR192, KRT13, ELP1, RSRC2, GHRL, IGF1R, MAP3K21, SGPP2, RPP21, POLR1H, TGFB1, GPX2, LTO1, RARB, RBBP6, SOX17,
KRAS, BCL2, ODC1, HELQ, ELANE, TMEM11, RUNX3, DNMT3B, HLA-C, COX7A2, FASLG, TF, KLF5, RIOX2, CCNG2, MAL, ANXA13, STAT3, RPL28, NRAS, ACP6, LY6K, GOSR1, LRATD2, ZXDC,
ANXA5, CDKN1B, GTF2H3, FLT1, MUC2, ANO4, HEBP2, FOXF1, GADD45B, CXCL8, BMI1, PRDX1, FAT4, NQO2, BCL2L1, MYCL, FOXC2, JUN, MDC1, GADD45A, ERCC4, PDPK1, NFAM1, MAGEA3, DZIP1,
KRT14, FARSB, MMP1, SOX2, DEGS2, IFITM1, SLC2A1, BTG1, DDX21, STK36, GCAT, MUC6, FOXL1, HNF4A, MAGOH, SOD2, AURKA, MKI67, MAGEA1, EYA4, CD4, PTGER4, MCM4, EMP1, MIRLET7C,
HOXC8, MGMT, MET, DENND2D, MRPS12, SUFU, HOOK2, RYK, OGG1, RBMS3, NAT2, MDK, GP5, MTMR9, SBK1, PLAU, FGFR2, MTOR, XPC, CCN4, CDX1, MAGOHB, ZNF296, CBX8, DNMT1,
ACTB, NLRP9, CRIP2, CAPZA2, NUDT6, SART1, MAGEA8, GLI1, ABCG2, ACTG1, PEBP1, TTK, EGR1, SEMA4C, PTK7, OIP5, CRYZ, IL27, RASSF1, MACC1, TNFRSF6B, SCEL, NDRG1, CCNL2, IVL,
UMPS, ALCAM, FBXL19, SOX4, TNF, SLC22A17, PYM1, LEP, DVL3, SI, ARHGAP9, FZD2, TGFBR2, BANF2, RPL7P32, ANXA2, PTPN21, S100A4, PIR, SEC14L1, IGF1, SRSF7, NANOG, RBM38, IL20RA,
SHE, COXFA4, CRNN, ABCC5, IL1B, FEN1, AJUBA, HOXA13, FOXP3, ARPC1A, YES1, CDC25B, SSR1, OR10K2, GPR17, NKX2-8, SMO, SOX6, DKK1, TIMP3, PTEN, PPIG, MYC, IL2, ALYREF,
ST7L, HK2, NOCT, TFPI2, CDAN1, SCRT1, POLB, FAP, MXI1, DSC2, KRT19, LATS2, ADH7, ABO, PPP4C, HK3, HABP4, CYP2C18, MCM2, FOXR1, FGF19, WNT2B, LAPTM4B, SEL1L, FGF1,
EEF2, SRC, MIR27B, CSAG2, CSAG3, AURKB, ANO3, CDX4, RAD51, DNTT, HOXC9, PTCH2, EPCAM, MIXL1, RPSA, MAGEB1, PDCD4, AASDHPPT, MLH1, NMT2, MIR31, IL15RA, ERBB3, MT2A, MMP14,
SHH, MUC4, MIR25, MAP3K9, HDGF, HHIP, CACNA2D3, GPX3, RASSF10, ANKRD6, KIF22, ZHX2, DAP, CRIP1, ABCA5, ABCB1, CTTN, FGF2, HOXC5, NQO1, CDK6, PLA2G2A, MAP7, SLC5A8, GSK3B,
ZNF217, RAD23B, EPB42, PPCS, AFP, CASP9, NOTCH1, NKD2, SMARCA2, CCND2, FOS, WNT11, MCRS1, IGFBP3, CDKN2B, LDOC1, UPRT, DAB2, FADD, WASL, TAPBP, ZEB1, WNT10B, S100A8, LDHB,
RHOU, SLC7A5, CD24, TENM2, NUDC, RPL14, IFNA5, ANO2, AZIN1, PDGFB, MSH3, CXCL3, EIF2AK3, GADD45G, MSH2, POLK, CENPH, TPM2, H2AX, DEPDC1, TM4SF5, FAT2, SFN, HOXB7, FGFR1,
FASN, FGF8, IGF2, NONO, BIRC2, MYCBP, GPX1, CASP8, HBA2, CELSR1, PRICKLE2, SUGP1, HELZ, CD80, KRT8, EBF2, EFNA4, PRTN3, KLF4, PTHLH, FGF12, MCM7, KIF27, FTL, FTH1,
GPR39, MIR100, DIABLO, SSRP1, FCGR1BP, FN1, FAT3, GSTM3, PF4V1, SSNA1, PPARG, CSTB, ADIPOR2, EMP3, ZEB2, CSNK1E, INTS11, RAD54B, H3-7, MIR10B, PTPN1, MUC5B, CYP3A7, MT1H, GNL3L,
XPA, FCGBP, HBA1, AKR1C2, CHFR, CCN1, H3-3A, H3-3B, PER1, PDLIM2, CBR3, NMUR2, S100A14, ITGA3, CSTA, DEGS1, CCDC88A, FRAT1, DHX15, PCCA, PLCD1, KIF7, PRKDC, MAGEC1, MMP11,
ANXA10, GP6, RPL7, STOML2, S100A10, SFRP1, TIMP1, SLC2A8, PCTP, S100A2, NRG4, FOXM1, CYP2C19, INCENP, ADIPOR1, MTNR1A, MAGEA9B, MAGEA9, STMN1, NFKBIA, DSG1, HOXC4, TRADD, SSTR3, DAAM2,
TUBE1, SERPINB4, MAGEA6, SRSF1, CXCR2, PAG1, PLAUR, CHEK1, IGF2BP3, EFNA2, CDK2, HSPA4, RAD54L, RPL3, SERPINB3, CDC25C, PDGFA, EBAG9, CD86, CHEK2, DYRK2, SFRP2, TAGLN2, CDH20, RAB11A,
AXIN1, NME1, NUMB, NEIL2, MUC7, MUC3A, CNTLN, MIR215, SFRP5, CXCL14, RARG, MYH3, CARD9, EVPL, CGB7, CGB5, ELF3, LEPR, SLC2A12, CGB3, CGB8, EPS8, SCO1, CYTL1, RFC3,
ATP5F1B, SLC2A6, MIB1, NDUFS3, GNLY, MYBL2, FOXN1, NDUFAB1, LY75, AMACR, AKT3, MYDGF, SNRPN, SULF2, PTF1A, RAB3D, CLDN4, CCNE1, SFRP4, GYPE, WIF1, EIF4E, AXIN2, BTRC, P4HTM,
APC, NOX5, ABCC3, TPM1, TACR3, DUSP6, REEP5, TMEM51, ANKRD2, PLA2G10, RPS15, RECK, HNF1B, RBBP8, KAT5, PPP1R15A, FKBP6, EGR3, NLN, BCL10, TERF1, RUNX2, CYP26A1, GPBAR1, MMP13,
LAMC2, FZD10, GSTM5, TACR2, CKS2, NFIC, CDK2AP1, ETV1, NFIX, PIN1, IL20RB, ATR, PINX1, MIR185, ABCE1, MIR223, SLC2A9, EBF1, CLDN3, PCDH10, SCGB2A1, AICDA, MMP28, ONECUT3, PYY,
CALD1, ALLC, RNPEP, PGC, BBS5, TAC1, PTGDR, CLEC11A, RAD18, SCGB1D1, ADAMTS9, HDAC1, GATA6, SERPINB2, APPL1, IL2RA, ARTN, DFFA, GSTT2, GATA4, RBM15, LMX1B, PDGFRB, HK1, HES5,
HAT1, INHBA, PERP, GZMA, CD83, GSTT2B, ADCY1, GML, RELN, COL4A2, TSPO, TNFRSF25, ETV4, NCOA3, GSTZ1, ITGA6, SSX4, SSX4B, PADI4, IL22RA1
